# ZNF346 (zinc finger protein 346)

Organism: Homo sapiens
Source: ChEA3 tissue library, lung
Content: genes co-expressed with the factor in samples of this tissue

Co-expressed genes (300):
HYAL3 JSRP1 H3C10 H2AC6 ACTR3B TMEM39B IPO11 CCDC18 PRKAR1B PLEKHA8P1 WWOX IKBKG TXNL4B MTHFD2L APLF MAGOHB ST3GAL3 FARS2 NBR2 GATA1 IGF2BP3 ST7L KCTD13 SWI5 KIAA1586
TBPL1 CLK3P2 FBXL9P SMYD3 ACCSL NDUFAF3 SAMD14 NT5M TREML1 GP6 AQP10 NMNAT3 H4C8 RHCE INKA1 FRMD3 CLEC1B PCYT1B TRPC2 USP39 GP9 NCKIPSD GRB14 PRTFDC1 SNCA
METTL21EP C21orf58 SMIM5 NFE2 AC007906.1 ITGB3BP KIF2A ZCCHC17 SCN1B GNL3L RSU1 TMEM40 EAF2 HEXIM2 PIP4P2 CYREN CMTM5 RAB37 PTCRA AP5S1 RP11-196G11.1 TRAPPC1 SCGB1C2 ST20-MTHFS LY6G5C
SPX DEPDC4 ACSBG1 GFI1B GRAP2 L3MBTL1 TEKT4P2 ACRBP SMIM10L1 LY6G6D U47924.6 MLC1 ENTPD5 CTNS ITGA2B LYPLAL1 GNG11 RP11-550F7.1 LY6G6F CFAP161 CETP AMN1 FKBP1B NT5C3A MTRF1L
PPBP YIF1B POLR2J4 PLAAT1 ADGRF3 METTL22 TUBA8 SEC14L5 GNB5 TMEM185A C2orf68 LAMTOR1 SCLT1 RHAG PF4V1 MFSD2B LGALS12 CAMTA1 SPIN2B CATSPER2P1 PRELID3A DDX11L2 HBQ1 UFD1 H2BC15
FIRRM HPSE CGRRF1 GPR137 UQCRH ALOX12 TRIM58 MPIG6B WHAMMP2 OR2B6 BBLN PXT1 OST4 GPR55 FIP1L1 SCGB1C1 TBC1D31 GP1BA RGS10 TADA2A CCT6A3P RP11-578F21.9 DAMA-236L13.20 UIMC1 CAPN11
DDX11L9 H2BC8 AP000705.8 CLHC1 NRGN PADI4 CCT6A2P ANKRD55 CIDECP1 NIPSNAP3B LSM1 PCP2 TROAP ARPC1B ACOT8 PMS2P4 TP53TG3D PDCD10 OSBP2 AGBL5 MIGA2 PLA2G12A CARD19 SPDYC DNAAF19
RP11-1180F24.1 CPNE5 SMIM3 SVIP RD3L RAB4A RP3-370M22.8 PARVB P2RX1 BET1 FBXO47 SSX2IP POLR3G ANK1 RGS6 STMP1 DAMA-236L13.19 C19orf25 PF4 MEPCE RP5-862P8.3 TRBV7-5 XPNPEP1 BARD1 TCHH
ARMC7 AC005307.3 MAX DDX11L10 PRUNE1 MAP3K7CL SLC25A53 PRIMPOL NAT8B PTP4A2P2 GRTP1 TRAPPC3L H2BC9 ASS1P1 NKIRAS2 RPS6KB2 SCFD2 MIR1199 GNGT1 RUFY1 H1-6 MED12L FANCA H2BC7 OR2B2
PTCD2 MLH3 DUSP28 CXCR2P1 FO538757.2 PCMT1 USP37 NUP43 GET1 HNRNPRP1 ZNF271P CABP5 SEPTIN5 SH3TC2 TSPAN32 TMC3 CDCA3 GLA RP11-142C4.4 SLFN14 RP11-554D14.2 EXOSC3 AKAP19 PPBPP2 TCTA
AURKB RPL23AP7 ARHGEF39 ARL6IP6 PIAS4 DDX52 RGS18 MARCHF2 TUBA4A DBF4B C12orf76 XIRP2 RNF216 RDH11 NCBP2L OIP5 GABRD RRM2 PTCD3 GLOD5 FLAD1 DYTN WRAP53 ARHGAP11B GCKR
SLC35G1 RAB6B CTSA CHST8 DDX12P PSRC1 ARMH4 EIF2B2 RP11-474G23.1 M1AP ANKRD18DP NDUFA6 MTFR1L SLC25A51 UBXN2A HJURP LANCL3 NUTF2 LIMS1 RFC2 GPANK1 TMEM253 PAX3 DNAJC9 CYB5D2
